microRNA set: reactive oxygen species metabolic process (GO:0072593)
Species: Mus musculus
Database: miEAA, GO Annotations indirect mature

microRNAs (117):
mmu-miR-485-5p mmu-miR-181a-5p mmu-miR-3097-3p mmu-miR-466p-5p mmu-miR-129-1-3p mmu-miR-9-5p mmu-miR-674-5p mmu-miR-497a-5p mmu-miR-3102-5p mmu-miR-1904 mmu-miR-882 mmu-miR-503-5p mmu-miR-344g-3p mmu-miR-362-5p mmu-miR-3470a mmu-miR-466e-5p mmu-miR-5100 mmu-miR-26a-1-3p mmu-miR-706 mmu-miR-297a-5p mmu-miR-195a-5p mmu-miR-294-3p mmu-miR-139-5p mmu-miR-105 mmu-miR-31-5p
mmu-miR-342-3p mmu-miR-3473d mmu-miR-713 mmu-miR-34b-5p mmu-miR-329-3p mmu-miR-1962 mmu-miR-34a-5p mmu-miR-1896 mmu-miR-23a-3p mmu-miR-449a-5p mmu-miR-1187 mmu-miR-5125 mmu-miR-692 mmu-miR-3101-5p mmu-miR-1197-3p mmu-miR-3968 mmu-miR-16-5p mmu-miR-129-2-3p mmu-miR-5135 mmu-miR-199a-5p mmu-miR-362-3p mmu-miR-466l-5p mmu-miR-3064-5p mmu-miR-196b-5p mmu-miR-3087-3p
mmu-miR-30e-5p mmu-miR-3470b mmu-miR-122-5p mmu-miR-129-5p mmu-miR-425-5p mmu-miR-210-5p mmu-miR-302b-3p mmu-miR-466l-3p mmu-miR-302d-3p mmu-miR-196a-5p mmu-miR-302a-3p mmu-miR-185-5p mmu-miR-466a-5p mmu-miR-509-5p mmu-miR-155-5p mmu-miR-140-5p mmu-miR-3082-5p mmu-miR-204-5p mmu-miR-717 mmu-miR-466k mmu-miR-3089-5p mmu-miR-221-3p mmu-miR-466g mmu-miR-3105-3p mmu-miR-149-5p
mmu-miR-879-5p mmu-miR-3473a mmu-miR-665-3p mmu-miR-3110-5p mmu-miR-546 mmu-miR-133a-3p mmu-miR-148a-3p mmu-miR-709 mmu-miR-335-3p mmu-miR-1195 mmu-miR-24-3p mmu-miR-210-3p mmu-miR-3473c mmu-miR-741-3p mmu-miR-466d-5p mmu-miR-27a-3p mmu-miR-26a-5p mmu-miR-340-5p mmu-miR-760-3p mmu-miR-5127 mmu-miR-3085-3p mmu-miR-214-3p mmu-miR-3961 mmu-miR-335-5p mmu-miR-205-5p
mmu-miR-466i-5p mmu-miR-23b-3p mmu-miR-539-5p mmu-miR-876-3p mmu-miR-216b-5p mmu-miR-295-3p mmu-miR-429-3p mmu-miR-291a-3p mmu-miR-138-5p mmu-miR-3106-5p mmu-miR-124-3p mmu-miR-3098-3p mmu-miR-1a-3p mmu-miR-301b-3p mmu-miR-15a-5p mmu-miR-1199-5p mmu-miR-150-5p
